Neutrophil count (procedure)
Homo sapiens, Enrichr library DisGeNET

Set type: genes associated with a disease
Resource: https://www.disgenet.org

Genes (109):
- MARCHF7
- ABCA7 (ATP binding cassette subfamily A member 7)
- ACKR1 (atypical chemokine receptor 1 (Duffy blood group))
- ACKR2 (atypical chemokine receptor 2)
- ACVR1B (activin A receptor type 1B)
- AHI1 (Abelson helper integration site 1)
- ARHGAP23 (Rho GTPase activating protein 23)
- ARK2N (arkadia (RNF111) N-terminal like PKA signaling regulator 2N)
- ATXN1 (ataxin 1)
- AZIN1 (antizyme inhibitor 1)
- BCL2L13 (BCL2 like 13)
- BRD3 (bromodomain containing 3)
- C11orf65 (chromosome 11 open reading frame 65)
- CA11 (carbonic anhydrase 11 (inactive))
- CCDC125 (coiled-coil domain containing 125)
- CCDC26 (CCDC26 long non-coding RNA)
- CD300LF (CD300 molecule like family member f)
- CDK6 (cyclin dependent kinase 6)
- CHD7 (chromodomain helicase DNA binding protein 7)
- CHSY1 (chondroitin sulfate synthase 1)
- COQ8A (coenzyme Q8A)
- CPNE4 (copine 4)
- CREB5 (cAMP responsive element binding protein 5)
- CSF3R (colony stimulating factor 3 receptor)
- CXCL6 (C-X-C motif chemokine ligand 6)
- CXCR2 (C-X-C motif chemokine receptor 2)
- DOCK8 (dedicator of cytokinesis 8)
- DRG1 (developmentally regulated GTP binding protein 1)
- EHD4 (EH domain containing 4)
- EML6 (EMAP like 6)
- FADS1 (fatty acid desaturase 1)
- FADS2 (fatty acid desaturase 2)
- FLT3 (fms related receptor tyrosine kinase 3)
- FUT2BP (fucosyltransferase 2B, pseudogene)
- GC (GC vitamin D binding protein)
- GCKR (glucokinase regulator)
- GFI1B (growth factor independent 1B transcriptional repressor)
- GLCCI1 (glucocorticoid induced 1)
- HECTD4 (HECT domain E3 ubiquitin protein ligase 4)
- HNF4A (hepatocyte nuclear factor 4 alpha)
- IFITM2 (interferon induced transmembrane protein 2)
- IL1RN (interleukin 1 receptor antagonist)
- IRF8 (interferon regulatory factor 8)
- ISM2 (isthmin 2)
- JAML (junction adhesion molecule like)
- JAZF1-AS1 (JAZF1 antisense RNA 1)
- JMJD1C (jumonji domain containing 1C)
- KIDINS220 (kinase D interacting substrate 220)
- KIF9-AS1 (KIF9 antisense RNA 1)
- LEPR (leptin receptor)
- LINC01924 (long independently transcribed non-coding RNA 1924)
- LIPA (lipase A, lysosomal acid type)
- MAML1 (mastermind like transcriptional coactivator 1)
- MAPK4 (mitogen-activated protein kinase 4)
- MAST2 (microtubule associated serine/threonine kinase 2)
- MIR3936HG (MIR3936 host gene)
- MPO (myeloperoxidase)
- MYO1G (myosin IG)
- NAA38 (N-alpha-acetyltransferase 38, NatC auxiliary subunit)
- NDFIP1 (Nedd4 family interacting protein 1)
- NLRP3 (NLR family pyrin domain containing 3)
- NOSTRIN (nitric oxide synthase trafficking)
- NOXRED1 (NADP dependent oxidoreductase domain containing 1)
- NPC1 (NPC intracellular cholesterol transporter 1)
- PCDHA1 (protocadherin alpha 1)
- PCDHA10 (protocadherin alpha 10)
- PCDHA11 (protocadherin alpha 11)
- PCDHA12 (protocadherin alpha 12)
- PCDHA13 (protocadherin alpha 13)
- PCDHA2 (protocadherin alpha 2)
- PCDHA3 (protocadherin alpha 3)
- PCDHA4 (protocadherin alpha 4)
- PCDHA5 (protocadherin alpha 5)
- PCDHA6 (protocadherin alpha 6)
- PCDHA7 (protocadherin alpha 7)
- PCDHA8 (protocadherin alpha 8)
- PCDHA9 (protocadherin alpha 9)
- PCGF3 (polycomb group ring finger 3)
- PIGL (phosphatidylinositol glycan anchor biosynthesis class L)
- PIGV (phosphatidylinositol glycan anchor biosynthesis class V)
- PIK3R3 (phosphoinositide-3-kinase regulatory subunit 3)
- PLAUR (plasminogen activator, urokinase receptor)
- PLCB4 (phospholipase C beta 4)
- PNKD (PNKD metallo-beta-lactamase domain containing)
- PRTFDC1 (phosphoribosyl transferase domain containing 1)
- PTPN22 (protein tyrosine phosphatase non-receptor type 22)
- PXYLP1 (2-phosphoxylose phosphatase 1)
- RAB37 (RAB37, member RAS oncogene family)
- RASA2 (RAS p21 protein activator 2)
- RBPMS (RNA binding protein, mRNA processing factor)
- RCBTB1 (RCC1 and BTB domain containing protein 1)
- RIN3 (Ras and Rab interactor 3)
- RREB1 (ras responsive element binding protein 1)
- SH2B3 (SH2B adaptor protein 3)
- SLC12A7 (solute carrier family 12 member 7)
- SLC22A4 (solute carrier family 22 member 4)
- SPPL2A (signal peptide peptidase like 2A)
- STXBP6 (syntaxin binding protein 6)
- TADA2B (transcriptional adaptor 2B)
- TBC1D8 (TBC1 domain family member 8)
- TERT (telomerase reverse transcriptase)
- THADA (THADA armadillo repeat containing)
- TNFRSF10C (TNF receptor superfamily member 10c)
- TNS3 (tensin 3)
- TRAP1 (TNF receptor associated protein 1)
- USP50 (ubiquitin specific peptidase 50)
- VMP1 (vacuole membrane protein 1)
- ZBTB16 (zinc finger and BTB domain containing 16)
- ZNF786 (zinc finger protein 786)
